ZNF568 (zinc finger protein 568)
Homo sapiens, ChEA3 tissue library, lymphatic

Content: genes co-expressed with the factor in samples of this tissue

Co-expressed genes (300):
ZNF527, RP11-307A17.2, PPP5D1P, CYP20A1, TYW5, ZNF791, ZNF708, ARID4B, RAD51B, LRRC57, GYG2P1, ABHD18, ZNF382, TCEANC2, ICA1L, PCDHB1, AGO3, C4orf36, ZNF766, ZKSCAN3, PXMP4, RAB3IP, OLA1P3, ZNF585A, ZNF506,
PPIL6, TSSC2, ARID4A, MRPS17P1, ZNF233, ZNF674, RP11-111M22.2, ZMYM5, PDE6A, OPRD1, ZNF880, MGAT4C, ZNF8, TMEM78, ZNF660, ZNF492, TRMT10B, C9orf85, RP11-169L17.3, RP11-44D5.1, C2orf81, MS4A10, ZNF285, KMT2C, ZNF557,
C2CD3, RP5-1000K24.2, CFAP97D1, ZBTB8B, TUT4, ZNF430, HERC2P5, HERC2P8, UTP23, ABHD1, ZNF793, ZNF790, CTD-2521M24.4, ZNF66, ZNF253, RP11-449H3.3, NPAP1, MEIOC, ATP1B4, GALR1, ANKRD12, ZNF396, ZNF268, ADAMTSL3, PCDHA9,
AC016712.1, PHC3, CACNG8, HINFP, ZNF724, SLC35E3, CREG2, CYSLTR1, RP11-229P13.2, TMEM67, SEC14L6, GPR18, ZNF121, ZNF677, XPNPEP3, ZNF100, CCDC174, RSBN1, LRTOMT, CYP4F8, SBNO1, PIK3C3, ZNF426, RC3H1, SLC28A2,
ZNF43, PSMD10P2, FBXL20, NOS1, L2HGDH, TNRC6B, GABPB2, FBXL18, NDE1P2, ZNF493, CATSPERG, KMT2E, ZNF669, ZFP42, SLC9A4, RNFT2, SLC52A1, LYRM7, XKR9, FTO, ATF7IP, ASH1L, ORC4, ZNF665, TMEM192,
SEC14L5, JMJD1C, CYB5R5, EIF3EP2, YWHAQP5, ZNF264, CYP27C1, OR7E94P, PCDHA10, HNRNPA1P54, NPAT, AC110926.4, ZNF626, UQCRHL, RNMT, ZNF570, KCNA7, DDX50P1, ZNF169, ZNF234, FOXL2NB, IZUMO1, RP11-365F18.3, SHOC2, PRR23C,
PPIAL4G, ZBTB24, PHF3, ETFBKMT, CENPC, TRIM72, RP1-34L19.1, P2RX5-TAX1BP3, USF3, ATP9B, RP11-188C12.2, AL354828.2, RP11-804M7.1, HTN3, ALG11, THAP5, ZNF221, XRN1, CYP1A2, HOOK3, TVP23C, GSDMA, CYP3A43, ODCP, PRR19,
GLIPR1L2, ZNF26, ZNF90P1, AP006285.1, AP006285.2, ZNF141, NRDE2, KRABD5, KAT7, PRRC2C, PIBF1, BCAS3, LMX1B, CEP135, RP11-362F19.2, NCOA3, SLC24A2, ZNF226, SLC16A7, RPS6P20, CTD-2542C24.2, CFAP74, RP11-455G16.1, RP11-2I17.1, SLC36A2,
PDCD6IPP2, STPG1, ZC3H8, RP11-16E23.4, FAM227A, TMEM68, RP11-586D19.1, FNBP1P1, WDPCP, PCDHGA8, CCDC141, CSPG4P12, CHD2, TERB1, HYPK, POU5F2, ESCO1, ZNF597, KMT2A, AKAP9, TMEM182, RHD, ZNF713, LRRC74B, MTFMT,
BRD10, EYS, SHPRH, ZNF714, ST7L, TLCD3B, VTI1A, PAAF1, GGPS1, AL353898.1, ZNF652, ZNF782, SAG, PDE11A, POU5F1B, SLIRP-OT1, ZNF99, CFAP107, CRYBB2P1, GIN1, SRFBP1, TMEM266, DNAJC16, AP003068.18, NSUN4,
LNPEP, FLJ42102, NIPBL, C6orf163, PABPC1P11, BNIP3P28, RP11-503N18.5, NWD1, XIAP, ZNF616, KLC3, ZNF549, KCNV1, BICRAL, MED13, MED17, CEP97, ZNF620, ASCC1, AC073065.3, ZNF556, EFCAB5, BPTF, SLC3A1, PPHLN1,
RP11-624J6.2, ZNF726, RP11-454F8.2, CNDP1, ZNF257, KRTAP9-6, CCDC158, PGBD4, ZNF483, RP11-382D8.5, KIF6, SP110, ZCCHC4, CLEC3A, HSP90AB7P, INPP5B, GPR82, MAB21L3, ARMC8, MARVELD3, THAP6, KDM4C, BCL2L15, HAP1, DDX6
